# etoricoxib

Organism: Homo sapiens
Source: DrugCentral

Targets (4):
- MAPK14 (mitogen-activated protein kinase 14): pIC50 6.28; kinase
- PTGER2 (prostaglandin E receptor 2): pKi 7.102; gpcr
- PTGS1 (prostaglandin-endoperoxide synthase 1): pIC50 4.92; enzyme
- PTGS2 (prostaglandin-endoperoxide synthase 2): inhibitor; mechanism of action; pIC50 6.1; enzyme
